Organism: Danio rerio
Source: FishEnrichr library Anatomy GeneRIF Predicted zscore
Set type: genes predicted for the term from their co-expression with genes already linked to it

Genes (40):
- plxnb2a.1 (plexin b2a, tandem duplicate 1)
- vangl2 (VANGL planar cell polarity protein 2)
- sulf1 (sulfatase 1)
- buc (bucky ball)
- chd7 (chromodomain helicase DNA binding protein 7)
- dvl2 (dishevelled segment polarity protein 2)
- smarca4a (SWI/SNF related BAF chromatin remodeling complex subunit ATPase 4a)
- cemip2 (cell migration inducing hyaluronidase 2)
- fbl (fibrillarin rRNA 2'-O-methyltransferase)
- smo (smoothened, frizzled class receptor)
- rock2a (rho-associated, coiled-coil containing protein kinase 2a)
- ddx39ab (DExD-box helicase 39Ab)
- wnt8-2 (protein Wnt-8a ORF2)
- foxc1b (forkhead box C1b)
- wnt5b (wingless-type MMTV integration site family, member 5b)
- myh9a (myosin, heavy chain 9a, non-muscle)
- fzd7b (frizzled class receptor 7b)
- crabp2b (cellular retinoic acid binding protein 2, b)
- apela (apelin receptor early endogenous ligand)
- yap1 (Yes1 associated transcriptional regulator)
- amotl2a (angiomotin like 2a)
- lamb1a (laminin subunit beta 1a)
- dnmt1 (DNA methyltransferase 1)
- tjp3 (tight junction protein 3)
- anln (anillin, actin binding protein)
- sfrp1a (secreted frizzled-related protein 1a)
- her1 (hairy-related 1)
- hmmr (hyaluronan mediated motility receptor)
- fgfr1a (fibroblast growth factor receptor 1a)
- ctcf (CCCTC-binding factor (zinc finger protein))
- uhrf1 (ubiquitin-like with PHD and ring finger domains 1)
- sall4 (spalt-like transcription factor 4)
- rac1a (Rac family small GTPase 1a)
- p4ha2 (procollagen-proline, 2-oxoglutarate 4-dioxygenase (proline 4-hydroxylase), alpha polypeptide 2)
- pou5f3 (POU domain, class 5, transcription factor 3)
- cdh1 (cadherin 1, type 1, E-cadherin (epithelial))
- kif11 (kinesin family member 11)
- cyp11a1.1 (cytochrome P450 family 11 subfamily A member 1, tandem duplicate 1)
- snai1a (snail family zinc finger 1a)
- lama1 (laminin subunit alpha 1)

Gene set: nephron progenitor
